Organism: Homo sapiens
Source: miEAA, NPInter mature

microRNAs (14):
hsa-miR-145-3p, hsa-miR-181a-3p, hsa-miR-181b-5p, hsa-miR-181c-3p, hsa-miR-181d-5p, hsa-miR-18a-3p, hsa-miR-324-3p, hsa-miR-371a-3p, hsa-miR-373-3p, hsa-miR-4262, hsa-miR-494-3p, hsa-miR-5195-3p, hsa-miR-616-3p, hsa-miR-661

microRNA set: DNAL1
